swollen intestinal lumen
Caenorhabditis elegans, WormBase phenotype annotations

The intestinal lumen is expanded and can often be shown to be filled with bacteria. This swelling is distinct from distension of the entire intestine (intestinal edema).

Identifier: WBPhenotype:0000085
Parent terms: is a intestinal morphology variant

Genes whose perturbation gives this phenotype (11):
- mrpl-45 (Large ribosomal subunit protein mL45): (RNAi) WBPaper00031869
- mett-10 (U6 small nuclear RNA (adenine-(43)-N(6))-methyltransferase): (allele) WBPaper00034719
- C50H2.9: (allele) WBPaper00065640
- dss-1 (putative 26S proteasome complex subunit dss-1): (allele) WBPaper00031869; (RNAi) WBPaper00031869
- ifa-1 (Intermediate filament protein A;Intermediate filament protein ifa-1): (RNAi) WBPaper00004761
- rsr-2 (SRRM2 protein homolog rsr-2): (RNAi) WBPaper00005023
- rab-3 (Ras-related protein Rab-3): (allele) WBPaper00027711
- spp-5 (Saposin B-type domain-containing protein): (RNAi) WBPaper00035289
- fshr-1 (G-protein coupled receptors family 1 profile domain-containing protein): (allele) WBPaper00065640
- hgrs-1 (Hepatocyte growth factor-regulated tyrosine kinase substrate): (allele) WBPaper00026641
- syd-9 (Zinc finger protein syd-9): (allele) WBPaper00027711
